Organism: Homo sapiens
Source: Enrichr library DisGeNET
Set type: genes associated with a disease
Resource: https://www.disgenet.org

Genes (17):
ERCC1, FAM111A, FIG4, FRAS1, FREM2, GDF3, GDF6, GJA1, GRIP1, NDP, OTX2, PTCH1, PXDN, SHH, SOX2, STRA6, VAC14

Gene set: Bilateral microphthalmos
